Gene list: gastroesophageal
Species: Homo sapiens
Database: Harmonizome dataset GeneRIF Biological Term Annotations
Set type: biological term
Association: gene-biological term associations from literature-supported statements describing functions of genes
Measurement: association by literature curation

Genes (50):
MDM2, SST, CCN1, PON1, COL3A1, CRP, SIRT1, FOXP3, PTGS2, CCL26, GAST, CXCL8, MLH1, JUP, PGA3, F2RL1, EGF, PGC, MST1R, MDK, CDH1, TP73, AKR1C3, TP53, PGA5,
CDX2, TKTL1, DKK1, CYP2C19, KRT20, VEGFA, ALOX15, IL6, CTSW, ERBB2, KRT7, IL10, AXIN1, TNF, IL4, FGF2, MUC2, BAX, ADIPOQ, MTA3, GUCY2C, GATA5, IL27, DSG2, GNB3
